# Glutamate decarboxylase deficiency

Organism: Homo sapiens
Source: Enrichr library Rare Diseases GeneRIF Gene Lists
Set type: genes associated with a disease
Resource: https://www.ncbi.nlm.nih.gov/gene/about-generif

Genes (14):
DNMT1 GAD1 GAD2 GRM5 HLA-DQA1 HLA-DQB1 HLA-DRB1 INS PRODH PTPRN PVALB SCN1A SLC30A8 TET1
